Organism: Homo sapiens
Source: Enrichr library Rare Diseases AutoRIF ARCHS4 Predictions
Set type: genes associated with a disease
Resource: https://amp.pharm.mssm.edu/geneshot/

Genes (200):
A1BG, A1CF, AADAC, ABCB11, ABCB4, ABCG5, ABCG8, ACOT12, ACOX2, ACSM2A, ACSM2B, ACSM5, ACY1, ADH1A, ADH1C, ADH4, ADH6, AFM, AGXT, AGXT2, AKR1C4, AKR7A3, ALB, ALDH1L1, ALDH4A1,
ALDOB, AMBP, AMDHD1, ANG, ANGPTL3, AOX1, APCS, APOA5, APOC1, APOC2, APOC3, APOC4, APOC4-APOC2, APOF, APOH, ARG1, ASGR2, ASL, BAAT, BHMT, BHMT2, BLVRB, C2, C3P1, C4A,
C4B, C4BPA, C6, C8A, C8B, C9, CFB, CFH, CFHR1, CFHR2, CFHR3, CFHR4, CFHR5, CIDEB, CPB2, CREB3L3, CYP2A6, CYP2B6, CYP2C18, CYP2C19, CYP2C8, CYP2C9, CYP2D6, CYP2E1, CYP2J2,
CYP4A11, CYP4A22, CYP4F12, CYP4F2, CYP8B1, DMGDH, DPYS, EHHADH, ENTPD5, EPB42, EPHX1, F11, F12, F13B, F2, F7, F9, FCN2, FETUB, FGA, FGB, FGG, FGL1, FMO3, FTCD,
G6PC1, GBA3, GBP7, GCGR, GJB1, GLYAT, GLYATL1, GLYCTK, GNMT, GPT, GYS2, HAAO, HAO1, HAO2, HGD, HGFAC, HNF4A, HP, HPD, HPN, HPR, HPX, HRG, HSD17B6, IGFALS,
INHBC, ITIH1, ITIH4, KHK, KNG1, LPA, LRG1, MASP2, MAT1A, MBL2, MLXIPL, MST1, MTARC2, MTND4P20, NAT2, NR1H4, NR1I2, OIT3, ORM1, ORM2, OTC, PAH, PBLD, PCK1, PCK2,
PGLYRP2, PIPOX, PKLR, PLG, PLGLB2, PON1, PON3, PROC, PRODH2, RBP4, RDH16, RGN, RP11-35N6.6, RP11-400G3.5, RP4-608O15.3, RP5-966M1.6, SAA4, SDS, SEC16B, SERPINA1, SERPINA10, SERPINA4, SERPINC1, SERPINF2, SHMT1,
SLC10A1, SLC22A1, SLC22A10, SLC22A7, SLC25A47, SLC27A2, SLC28A1, SLC2A2, SLC38A3, SLCO1B1, SLCO1B3, SULT2A1, TAT, TDO2, TFR2, TMPRSS6, TST, UGT1A1, UGT1A3, UGT1A4, UGT2B10, UGT2B4, UGT2B7, UROC1, VTN

Set: Aminolevulinate dehydratase deficiency porphyria
